organelle part (part 3 of 3)
Homo sapiens, Harmonizome dataset GO Cellular Component Annotations 2015

Any constituent part of an organelle, an organized structure of distinctive morphology and function. Includes constituent parts of the nucleus, mitochondria, plastids, vacuoles, vesicles, ribosomes and the cytoskeleton, but excludes the plasma membrane. (Gene Ontology, GO_0044422)

Link: http://amigo.geneontology.org/amigo/term/GO:0044422
Set type: cellular component

Genes, continued:
ABTB1, AAAS, RASSF3, CLSPN, B4GALNT2, ARF6, IFT46, BAG6, SMC3, HUS1B, GINS1, CASP4, ZHX2, KRTAP1-5, ACACA, MPV17, PDK4, DYNLT3, COQ10A, SCARB1, STING1, ATP5MG, PLP2, HSD17B1, KRTAP19-6,
ATG16L2, CD300LG, DNTT, ATG2B, HLA-DOB, BCCIP, ZNF512, WASHC2C, MUC4, GCK, UGT2B10, RBBP4, IFT57, SLC25A33, CD8B, SF3B1, CENPM, RHOT2, NRIP1, DDX11, NME4, CDC45, MFN2, GEM, PARP1,
SRRM1, CAVIN4, CEP57, SOCS7, FMO3, ZMIZ2, KCND3, MED17, MGARP, ATP6V0C, ORC3, KRTAP4-4, MAVS, BAZ2A, DYNC2I1, DNMT1, YBX1, FAM131B, ESR2, RANBP1, MED12, NFU1, DDN, SETD1B, PPARGC1B,
BCAR1, GRWD1, ELAC2, MTERF2, VPS37C, CADPS, SNX18, MYO1C, BLVRB, PGR, PRKAB2, GEN1, ZNF45, H2BC9, PRELID3B, FGF13, PCGF5, VEZF1, SLC22A17, PDCD6IP, TRIM37, HDAC6, RYR1, PLEKHF2, LUC7L3,
RDH14, PAXIP1, PDP1, STAU2, ATAD3B, UTP14A, UPP2, GOLPH3L, KIF21A, AGTRAP, CHMP4B, DCAF6, P2RX6, RAB10, SLC25A44, KIF13B, ARNT, DOLK, GGA1, CDS2, COL23A1, PAF1, PEG3, AIFM1, NUP214,
IL15, AGBL2, TFPT, ITGB3, ABL1, USP19, H2BC5, H2BC3, SLC16A3, NKX2-5, ATP5ME, ALOX5AP, TAF5L, KNL1, PTPN5, PPIF, NIT2, SEC23B, DMTN, DHCR24, ACAD11, ERCC1, KAT6A, WARS2, YWHAZ,
LETM2, PHF10, COIL, PRDM9, MIB1, ACSM5, AIFM3, COG8, H2AC14, ME2, CYS1, SEPTIN2, RAP2B, CYP2B6, CASP14, TRIM69, C19orf12, BDP1, CLSTN3, SERGEF, RAB7B, UBXN1, DNAJB6, MRPL27, HCFC1R1,
WDR11, TM6SF1, SLC25A17, GOLGA3, CBY1, INO80E, CTDNEP1, EML2, MPST, SYNDIG1, KREMEN2, MRPS9, EVX2, CETN2, SCGB3A2, ARCN1, GAL3ST1, THEM4, CD163, KIAA0753, LIMA1, KRT38, STXBP1, ANXA3, NSMCE4A,
PRODH2, UST, PLCD4, AK2, MYO1E, TIMP4, SPRED1, POLR3B, CTDSP2, DAO, KRT82, MT-ND6, YAF2, NCOR2, RPS16, TUBB2B, RANBP10, HYAL2, CARD19, ZNF415, PLA2G2A, UGT1A5, BICD1, PRKACG, NEDD1,
RDH13, MZT1, DEGS1, SDHAF3, MRPL57, EDEM2, FZD4, BCL6, DIDO1, SFXN5, CATSPERD, ARL2, CHMP2A, RPE65, TP53INP1, RPS6KB2, MIER1, PPP4C, PCNP, NSF, PBXIP1, APPBP2, ST3GAL5, ZMAT3, MEX3B,
FSTL3, SRSF7, PROM2, TBCA, RBM45, COX10, SUGP1, PPRC1, USP36, RAD51, KIFC1, ASPNAT, NOL4L, MON2, TNP2, HIP1R, ACSM3, KRTAP8-1, NFATC1, RAB43, SDF4, PEX11G, POMT2, CAD, TFE3,
GPAM, IGFN1, SEC22C, TEKT4, UGDH, FCGR1BP, PSKH1, GFY, ACTR5, MITD1, RFT1, HOOK2, STX8, CBLB, SETDB2, DNAJA1, JPH1, POLD4, TMOD3, HEXIM2, TRPC7, SLC8A1, SNU13, VPS37B, FGFR4,
CENPA, MAD2L1, CCNA1, FKBP8, GPER1, PIGN, IFT70B, TUBB4B, SPHK2, ERP29, TREX1, FURIN, GHRL, KCNK2, SAE1, NRF1, MED7, SLC29A2, RARG, PRKAG2, MGST2, CTSL, GAD2, ITFG2, POMGNT1,
RASIP1, CLIC1, MCCC1, AADAC, PAQR3, ASF1B, EDN1, DNAJB1, PYGO2, PNPLA6, KEAP1, ABCA2, RHEB, RNF133, PNKP, SPATS2L, HSD3B7, MUC5B, TRMT5, ENDOV, RPS19BP1, RFC1, JMY, ZNF224, ZBTB25,
ACTL6A, ASAH1, BICDL1, XPO5, KIFC3, KIF19, KRTAP13-1, UGCG, DDX20, FANCM, ZC3H12A, MRPS5, PDLIM7, RPGRIP1, MYBPH, CYP21A2, R3HCC1L, TNIP2, ENG, BLZF1, MAPK9, GBP2, TAB2, SYT6, MSH2,
MAP2K1, KIN, SVIP, ELP1, MFSD2A, SRF, SAP18, SLC5A6, NCBP1, SEMA4C, TMEM216, SERAC1, CFD, SYT2, TERF2IP, TAF3, CHST2, CRTAP, ACIN1, SERPINE1, AKIRIN1, ANO2, NCOA5, NR3C2, PPP2R5A,
DNAH5, HSD17B7, BAG3, MX2, MGST3, BCKDHA, MRC1, ANKRD27, ISCU, NAPG, DECR1, CFAP68, PLAUR, VPS11, CTAG2, NOL10, CHMP1A, ZNF639, ATP6V1G2, USP51, RNF144B, FBXL22, WDR1, USF1, GZF1,
NSDHL, CARS2, UCP3, COA7, MCC, POLR1C, QSOX2, NFKBIL1, KIF25, PCDH15, MARCHF4, HCFC2, BIRC3, HDAC7, SAP130, FMO4, INO80B, CABIN1, POLR2G, DPF1, HSD11B1, CEP164, NFYC, FAN1, SPACA9,
GBA2, TNR, HAAO, WDR62, CBX2, PRPF19, PCGF2, MBD2, PTEN, ATF6, SLC16A1, SRSF11, KRTAP19-2, PSMC1, TUBB, FIGNL1, CDH23, ACAD8, KIF13A, TMEM126A, TP53, ILF3, CASP3, VAMP8, MYL6B,
UIMC1, ATP5F1E, CHST14, UBP1, RILPL2, RAB11FIP2, THRAP3, CACYBP, FLOT2, EHMT1, SEPTIN12, PYHIN1, PRIMPOL, VPS16, BRPF1, NDUFA13, RNF213, CYP4A22, ZMIZ1, CHID1, SPIDR, CARD8, ACR, RUVBL1, POGZ,
FADS3, RPL10L, RPS12, PARP16, MTFP1, RSRC1, MRPS27, TTYH1, CHMP2B, PLA1A, ZBED1, FZR1, MGAT4A, H2AC21, SRSF4, CSRP3, TBCC, SPPL2A, CLMP, LEO1, STK26, CERKL, SH3GLB1, USP2, MRPS23,
PMPCB, ACOX1, PHTF1, RAB3C, MRPS18B, CHD7, DNAH12, MAP7, SKA1, RGN, MIEN1, GPAT3, CLGN, GAPDH, PUF60, ANAPC11, POU2F3, WDR18, SMAGP, GRAMD4, RTCB, ITGB1BP2, ALDOA, CISD1, CYP2S1,
KRT6B, NGFR, UMOD, ENTPD2, CPSF3, SLC9A6, POLR3F, DUSP3, RPN2, ATP11B, PEX16, GNA11, DPH3, INO80, TMEM97, IFT80, MSH3, ZBTB33, DNAH3, RPS24, ILDR2, UBE2B, RYR3, NOVA1, RRBP1,
S100A1, NARF, GFM1, MAP3K7, CERS2, CEP170B, LMNB1, SMYD3, REPIN1, STRN3, SYNGR3, MICAL1, PIGL, CYB561A3, D2HGDH, RPL27, ESRP2, CLIP3, AP1M1, GGN, CMTM2, EDF1, USP39, ARL6IP5, H6PD,
CREB1, WDR13, COL11A1, SLC36A1, SEM1, CHMP6, TRAM1L1, WDR74, FANCD2, SAP30, RABL6, PDPK1, OGG1, C1QBP, SMAP2, GALNT12, FKBP1A, PDGFA, BCL2L13, FERMT2, KCNJ11, MRPL42, FIGN, DRAM1, HOOK3,
ARPC1B, TF, TRPM8, AQP2, H1-5, RNF34, PLA2G6, VAC14, SLC25A31, CDC14A, PLBD2, HLA-DRB5, NR5A2, XRN2, PSMD7, CSGALNACT1, TNRC6A, POLR2B, CEP131, PTPRJ, GAL3ST4, SYNGR1, PPP1CA, ZNF367, TTC5,
NCF4, ARPC5, RAPSN, SMC2, REXO2, SLC30A4, AP1B1, TESPA1, CUL1, POMK, CDCA5, AP3S1, ZNF470, ATCAY, CDIPT, KANSL1L, RNF139, CCNE2, SYCE3, NUP43, CCDC28B, CHD1L, HELLS, DHX32, PC,
RPL9, MUTYH, POLR2J, GFAP, POLD3, EFCAB13, SMCR8, SP2, DBNL, ARF1, SUGT1, ATXN1L, DDX56, PNPO, SLC24A5, SPRN, COX7A2L, COQ2, H2AC12, NSL1, LMNB2, GNG12, POLH, SLC29A3, ODF4,
PDIA6, HES5, MGLL, MTG2, TRPS1, RBM19, MRPL30, PDSS2, RITA1, KNTC1, BIRC2, LCLAT1, NUBP2, AQP1, CHAF1B, ZBTB11, VCL, LAP3, POLE3, SGIP1, MRPL23, THAP7, H3-5, NELFE, PTPN20,
RAB32, INPP5E, LRP2, BCL2L10, CHAMP1, ARPC5L, FLNA, EXO1, FOXA1, SPTBN2, ZDHHC8, KRT35, GCNT4, MCU, CETN1, MCOLN1, MYO9A, KRT79, IDH3G, TLE1, RHBG, TRAF6, MSL2, SUN5, BUB1,
CLTCL1, ACER1, AIP, ADD3, RAB23, PDGFRB, SELENOS, SPG7, OASL, NOX4, TLR1, NSMCE2, C2CD4B, ATP11A, PLEC, ABCC9, NPAS3, MMD2, KRTAP10-12, OPN1SW, BBS2, PNMA1, MAN2A2, RRM1, ETFB,
IMPDH2, NAT10, TRMT10A, DNAAF1, BMAL1, PTPN2, TMX3, ARSJ, OLA1, STRADA, RPF2, ARL13B, KRTAP12-1, STK16, COL8A2, ETS1, SLC25A11, NUMA1, C2CD5, FNIP2, BTD, APPL1, RPL13A, INTS2, MVB12B,
TUBGCP4, KIF3C, PHF8, CERCAM, IVD, KDM1B, ZCCHC12, MYOF, MAGT1, EXOSC2, CITED2, MT-ND5, RP2, ST6GALNAC5, PIGP, DHX16, RPS11, SHOC2, F9, PPP5C, FMO2, EAF1, POLQ, KRT32, KRTAP26-1,
WNT5A, PLRG1, MTX3, PRM1, TMEM129, PHLDA1, KIF26B, POGLUT2, M6PR, IFT56, DOC2A, CNEP1R1, POLR1F, PLA2G4A, TPM4, MRPS26, MMAB, DEFA5, SCAMP2, TAF1L, KRT39, MTTP, GIMAP8, FOXO3, SMAD7,
ULK1, NEDD4L, AGPAT1, ELOVL3, RNASET2, RAB38, KRIT1, USO1, SERPING1, CBR4, AGO2, PHAX, H2AB1, CDK7, PPA2, DYNAP, BRIX1, CHMP4C, TADA2A, UTP11, YIPF7, F5, ADAM12, DNAJC15, BRMS1L,
MCUR1, CCNB1, GGCX, SHROOM3, MPC1L, BTBD10, SS18L1, SCYL2, PLG, CHST6, ARID1A, RAB26, ELAPOR1, MBOAT1, UBE2I, NDUFS5, HADHA, PRMT7, TMED3, SCAMP5, MED13L, STAT1, RFX3, DARS2, CXADR,
CLK2, ARRB1, FMN2, PKHD1, BUB1B, TRAPPC8, TSPEAR, TFDP1, KRT10, SKA3, TCP1, VIM, DHX37, HAT1, SUPT16H, LEMD2, CYP7A1, NELFA, VANGL2, HGS, PSMD10, PCIF1, THEM5, DNTTIP2, FABP5,
NOL8, NXT1, FXR2, FERMT3, MMP14, CLIP1, PSMD5, CLCN4, HCK, CYTH3, CDC42BPA, ESR1, SPCS1, NECAP1, LIG3, NDUFAB1, UQCC1, RBM38, BCKDK, ZNF318, OMA1, SH3PXD2A, MMRN1, CAPZA2, YIF1A,
SFMBT1, NEXMIF, LAT, DTL, TP53INP2, HLA-DQB2, PIGM, NDUFB2, FUT8, ZBTB10, MOGAT3, ZDHHC7, DCTN3, CHST10, NDUFA9, TIMM13, ELK3, ANKRD26, ALG14, EYA2, TPCN1, SPATA7, SNX25, ARFIP2, UBXN4,
CGGBP1, AJUBA, PIGC, LAMTOR3, ATP6V0D1, HDAC3, ANKRD12, ERAP1, POLR1B, TACC1, HJURP, WASHC2A, TRPC1, MDH1, DVL1, THRB, STEAP1, ERCC6L, CLCN6, LIN9, TAB1, MYL12A, ZDHHC2, PTPN12, SRD5A1,
ZDHHC13, ELMOD3, RIPOR2, MRPS15, HINT3, SPC24, CDKL2, CEP120, TGFB3, MANEA, DBN1, ST8SIA5, MMP16, IP6K1, NR1H3, ENTPD7, SUV39H1, TMF1, CLCN7, AGPAT2, PSMA6, CNN2, PNMA2, SMARCC1, RNF8,
PITX2, TADA1, MALL, TUBB3, VEGFD, PPP1R8, HAND2, NMNAT2, IK, NR2C1, H1-1, DCTN6, BRD4, SMCHD1, OIP5, DCAF17, NR4A1, SPEN, MAN2A1, COL19A1, MYOC, CEMIP, MPDU1, TXLNG, PYGO1,
ATP5PO, MRPL28, TRIM24, KRT77, EP400, SCARB2, ADAR, ADHFE1, ST8SIA3, SAGE1, SETD1A, KRTAP5-11, CYTH4, RPSA, GRAMD2B, GOSR1, TMSB4X, ANKRD23, ARSB, STARD13, CISD2, ACTN4, MTF1, KRTAP13-3, ARL1,
MARCHF8, PIGH, SCTR, ATP5MC1, H1-10, SMAD4, B3GALT6, SMARCA4, SYNPO2, DLC1, TAF12, UTP6, TBC1D4, PUM3, RPLP2, ATP6V1B1, GALNT11, NUTF2, MRPL18, MARK4, EPHA8, KATNIP, VASN, TAB3, HTATIP2,
DNAH1, USP22, ERN1, GARIN2, RYBP, MAGOHB, CES2, INTS8, POLR2C, RPS6KA5, KRT78, CRABP2, ATP5PB, COL21A1, KIF4B, DYNLRB2, ECPAS, ACD, SOX15, PSMC4, NCOA2, CCNL2, TKT, BRD8, PLA2G4F,
MORC3, EQTN, TNNT2, IRAG1, RPS6KA2, IMPDH1, BET1L, RCHY1, RAD1, SNCA, DNAI2, PRPF3, B4GALT2, MEOX2, PMS1, ANP32A, OSBPL5, WNT3A, CDKN2A, NSA2, SMG6, ZHX3, COQ7, CYP2C19, FAM110A,
HS2ST1, CACNA1S, PBX1, CEP152, LRGUK, VDAC2, ERCC3, WDR45, SYNGR2, ACOX3, ATP10D, GPC4, SHPRH, COL5A3, PAWR, PEX1, OBSL1, SUPT5H, KIF7, SRSF1, ATXN7L3, SLC26A6, ZFYVE28, SYT17, NELFB,
KCTD10, RRP8, FANCI, MIA2, RAD51B, NEIL1, ATP6V1D, EIF5AL1, POLR1A, EEA1, AP3B2, FNTA, CHD9, DOCK4, RBM4B, SAFB, MRPL51, SF3A1, RSF1, GYS2, NXF3, FBXO3, CNTROB, SOD1, GCNT7,
NR0B1, RAD18, HOXC8, NOP14, EPC1, GNPTAB, SPNS3, TIRAP, METTL1, FMO1, SRSF9, HSPA8, DRD4, MYCN, ARHGAP21, SMC1B, EVA1A, PARPBP, TMED9, NDUFA11, ATR, TFAP2A, HNF1A, PRC1, SYAP1,
CYP3A5, PCBP1, PDIK1L, ERC1, MPP1, UBR5, LSM4, AADAT, DDX39B, FHL3, CRTC1, TCERG1, PPP2R5C, NDUFAF6, RFFL, ZCRB1, SLC25A16, CLN5, FOXH1, EFTUD2, AGXT, SHROOM1, ABCA8, POLR3H, COX7A1,
MYC, POC5, GALNT6, WDR5, TMED2, FUNDC1, FUT5, TUFM, NAPRT, CLCN5, RNF187, ADAMTSL4, ECI1, FITM1, CALR, ACAA1, LSM3, SPRY2, SYNM, SNRPG, CAMK2N2, ATP2C2, ATP13A4, ARMCX3, GUCY2F,
KRT33A, TOM1L1, MAP1S, RBFOX1, COL4A6, RTN4, SMARCA2, SRP19, EML5, POFUT4, GSG1, PLEKHB2, RHBDD2, TCF20, MTCH1, PUM2, PDE2A, KRT23, AMN, SYCP2L, BARHL2, PPIL2, RUNX2, PDE6D, MYH7B,
IFT20, CTSS, ENY2, PSMB2, CERS3, SNRNP35, ITM2C, KLHL8, RXYLT1, GPC5, NFE2L1, AMFR, SLC67A1, ID1, XRCC1, SLC25A46, EHD2, WT1, DYSF, MAP9, IARS1, CMPK1, TUSC3, GATAD1, SPECC1L,
ERF, FBXL7, FUT3, BACH1, KMT2A, PNPLA8, TRIM16, B3GNT5, UCHL5, UBA52, HBP1, PSMD3, TNFAIP1, PNMA3, RAB6C, ST8SIA2, MYL11, RPS6KB1, KRTAP9-2, PRPF40A, RAB11A, GTF2E1, NUP37, SLC18A2, NDUFA1,
HNRNPDL, ATXN2, CSNK2A2, FANCA, RBSN, MCUB, DNAH2, POFUT2, STX7, GSN, MCIDAS, MRPL35, MPPE1, ASS1, ING2, GLI3, RPL31, TBL2, GHRHR, KERA, FBXO22, SUMO2, TOMM34, AHNAK2, TCF7L2,
FEM1B, CAMK2G, CAMSAP3, SUV39H2, SECISBP2, ANKFY1, ITGB3BP, EHMT2, MSH6, ZFYVE26, TAF13, GNB4, HMGB1, CHCHD4, UBN1, KASH5, CACNG4, ZNF346, FA2H, EMC9, KLHL20, MACROH2A2, ATP5MK, RABGAP1, COX6B1,
KRTAP27-1, H2BC17, AHRR, RINT1, PYURF, ADK, EPC2, RAB35, NOP16, IRF3, SNX6, TGIF1, COX8A, CERS6, MLYCD, MYO1A, SERINC1, DUSP16, IFT122, TSG101, UPK2, SLC45A2, LNPK, TARS2, SLC9A1,
PKN2, MFN1, CENPN, GOLGB1, MRGBP, AKAP4, SYNPR, MYO18B, BID, RNF19A, CCT3, NDUFV3, KLC4, SYCE1L, SLC25A22, ATP5PD, TEX11, TBC1D5, PALLD, SETD3, SRI, NUP205, HRC, KRTAP19-8, SPTLC1,
PNPT1, AGRP, LSM5, CLOCK, COL7A1, HELQ, KRT6C, ACAP1, SNX9, RBM15, BANF1, COL20A1, CPSF6, CASP8AP2, MAN1A2, MARCHF11, HMOX2, RBX1, EPB41, CFTR, TIMM21, B3GNT1, L3MBTL1, MCTS1, KIF22,
ANKRD17, MIOS, AKAP17A, RAD52, FOS, TTK, DGCR8, MYO10, RAB3GAP1, CYP4F8, DSTN, CAP1, AK9, FGR, SPAG4, KRTAP10-7, DSE, LAMP2, PPP2R1A, LORICRIN, DCTN4, TNFRSF1A, MNS1, PROCR, PHACTR3,
PIGT, ST3GAL1, CELF1, PWP1, CDK1, CCAR1, CD74, POSTN, CDK5RAP2, MYO5B, MEAK7, SCYL1, PPP2R2B, KATNBL1, ECI2, KRTAP5-7, KRT86, BUD31, HPN, FTO, HM13, RPL23A, POU6F1, PCK2, MYBL2,
H2AZ2, ZNF606, FKBP1B, POP4, COG7, ZNF74, ACTR1A, GBGT1, RFX1, P2RX7, PHF21A, PIGQ, APOL2, MARCHF3, POU1F1, ABRAXAS1, LMAN2L, NEK8, NUDT1, RDH5, DDX19B, NLRX1, WDR35, RELB, ZNF496,
CS, RUVBL2, UBXN6, CDC73, TBX5, TMC1, HOXA13, PCSK5, SNX7, ARID3B, BMAL2, RSPH4A, CSPG5, TRAPPC4, MDM4, ZBTB1, NEBL, ALDH18A1, NECAB1, TM6SF2, C2orf42, PRKCB, MRPL52, CHST1, MED8,
SPAG16, GPT2, UBR4, VWF, PASD1, TST, GIP, POLR2F, FXN, MUC21, ARFIP1, HS6ST1, SAR1B, APTX, COLGALT2, GPR37, PROM1, PINK1, SFN, TECR, HPSE, APOOL, ILF2, CFAP221, CBX5,
AOPEP, PDS5A, FLOT1, TLCD3B, KRT1, TBC1D20, NICN1, STK4, MRPL53, CYP2A6, XPOT, SYCE2, TGOLN2, MMD, PINX1, LDB3, EP300, KIF5B, PRKACB, TAPBP, MAPRE3, YTHDC1, MYO5C, ETV4, CPEB1,
MGAT3, HAUS5, AP3B1, BSG, RAD9A, MAGI1, MICU2, CDCA7L, CHIC2, APOBEC1, LDHD, SYS1, IPPK, RPL23, DAD1, PRICKLE2, TBX15, DYRK2, DAP3, SIAH2, CYTH2, AR, CYP11B1, RAB36, LMAN1,
SF3B5, TMEM59, NUP188, SH3GL1, HIGD2A, TMEM147, SALL1, HOMER1, IFITM3, SNX16, RHOB, SCAPER, KARS1, KMT2B, ABT1, RAB5A, FSCB, C1D, CUL4B, MAPKAPK3, KIF24, CLK3, TESC, STX6, SIRT2,
RARA, CHP1, MEI4, TPST2, ERBIN, NOL6, USE1, GLB1, LPGAT1, E2F1, LARS2, NAIP, RNF24, AGMO, HARBI1, MBD3, BIN2, SNX2, PPP3CB, PPIL1, MAOB, VEGFB, RAB11FIP4, ABCF1, KRT24,
PGS1, PPP1CB, DMBT1, MED28, TCN2, DHRS4, BRF1, CPT1A, MRPL16, PURA, ASH2L, DCAF12, HLA-DRB1, MRPS22, P2RX3, ARMC10, SARM1, TOPORS, SF1, HORMAD1, MPG, SLC66A1, CASP6, SYCP1, ST6GALNAC2,
NOTCH1, KRT73, GCC2, ELOA, SPICE1, AFG3L2, NSD2, KRTAP7-1, ATXN2L, CAV2, SPHKAP, NKRF, STAB1, FGF18, SLC33A1, RGS14, LYRM7, RRM2B, CRLS1, DCTN1, NR1I3, KRTAP5-10, ST20, LIG4, RFC5,
SDR9C7, MBD3L1, ABO, RPL10A, TCTN1, FANCG, SDHAF2, RIOX1, ARSA, ZBED8, RNF170, MIS18BP1, IFI27, STOML2, ELAVL1, SELENON, IL15RA, EEF1A1, NBR1, COG4, SCMH1, HOXC11, TERF2, SPTA1, RORC,
TSEN34, KIF16B, RRAGB, ECSIT, B2M, ACTR3B, BBX, ISL1, LLGL2, CAPZB, SEC31A, TNFSF13, TPT1, HSPB1, RPGRIP1L, BCL10, LUC7L2, BLOC1S1, WDR75, AHR, VAMP3, ANXA13, LARGE2, DHX30, KLC3,
KPNA4, TAF1D, TM7SF2, CCND1, HLA-DPB1, PSENEN, LMNTD1, ABCB6, BIRC6, SPTAN1, PHF13, CXXC5, TUT4, PABPN1, MYOM1, DIS3L2, DCAF7, P3H3, SEC63, POLE4, DHRS7C, CENPU, NSUN2, HAGH, KDM1A,
IPO4, XPO4, RCOR1, POLM, MSRA, AMOTL1, ERAL1, VPS35, CASQ2, PDHA1, NFYB, ALDH1B1, DNAJC14, TUBE1, PROC, MRPL46, SEC61G, OCRL, ESS2, AK5, NDUFAF5, SYT10, BAIAP2L2, ATF2, PRKD3,
ERCC4, KRT7, STT3B, MAP2K3, SEC61B, OGDH, OTOF, GRHL1, SLC25A52, ZSCAN4, BCAT2, GALNT9, SF3A2, IDH3A, PIGG, PLD6, ADAP2, CREB3, DHX38, ABCF2, SCAI, HEYL, SLC16A13, MTREX, KIAA0586,
PPBP, ATP6V1C1, CYTH1, MAZ, CCDC91, PHETA1, SAP30BP, VDAC1, CYP39A1, ERCC6, NLN, AP1S3, NUP50, XXYLT1, RPS6KA4, CENPP, RPL39L, BCL2L2, DEFA4, PRKCI, MYL4, OSBPL1A, DGKQ, SLC36A4, TAL1,
F8, ANXA6, SAYSD1, CFDP1, NCR1, HMGA1, POLR3K, ATF7, STRC, MED16, DDX31, RPL11, POP1, BFSP1, KRT15, SPPL3, C3orf52, PTMA, HLCS, WAC, CDK2, FBXO25, NOTCH3, CPS1, WDR55,
FOXRED2, ZP3, COL12A1, ADPRS, TENT4A, TRIM66, GABPA, FBXO34, AP5Z1, RBM22, ELMOD1, GMNN, RUNX1T1, SCARF1, FN1, LDLRAD4, DAPK2, OSBPL11, GINS2, NUDCD1, ETFA, SNRNP27, CTNS, FGF22, E2F4,
SRSF3, RAB40C, ATP7B, KRT20, SPPL2B, NFIA, MUC16, TOP2A, DZIP1L, RMC1, FAM32A, B3GALNT2, SPON1, MAU2, RALY, ZDHHC21, SUPT4H1, RRN3, CHCHD6, ATP6V0E1, STX1A, PRPF38A, DGAT2, CLVS1, RB1CC1,
FADS2, KRT80, WDR47, SLC25A1, SYT5, DUSP10, NINL, AKAP11, TRIM8, ELOVL4, IDO1, UQCR10, ANAPC4, PAOX, PEX5L, CDCA2, SARS2, CYP2E1, SLC35A3, GNPTG, MYO3B, RAC3, KRTAP5-8, SGMS2, PDLIM2,
TRIOBP, ASH1L, IRF8, PPIB, XYLT1, ATRAID, SACM1L, EIF1AD, RFC2, PTAFR, CDT1, DPP8, MRE11, COPS4, YKT6, CCDC8, NDUFAF1, RALA, VOPP1, OGDHL, ATG5, DEPDC5, PLK5, SFMBT2, NABP2,
SLC36A2, ATF6B, SWI5, ASAP2, LPIN3, NCAN, DFFA, HLA-DQA2, CAPG, TAF8, TEN1, GPRC5B, PHETA2, DHCR7, PANX1, THNSL1, MYH13, MTRR, MARCO, B3GNT3, MAPK10, PABPC5, NDST1, TRPM4, LYAR,
RRAGD, VKORC1L1, MATR3, ARID1B, ACKR2, IPMK, TFB2M, ALDH2, KPNA7, LRRC59, COL10A1, TMEM138, FANCE, MZT2B, SYNE1, TMEM43, PYCR1, OSTC, KLHL14, SNRPN, QSOX1, WDFY3, CABS1, CHST11, MALSU1,
IFT140, RAD51C, FKBP5, DAZAP1, RDH16, NEIL2, FLG, INSIG2, NR0B2, PACSIN1, ERCC8, ERI3, HOXB9, CLEC16A, NRBF2, COX7C, TTBK2, CANT1, KDM4C, HRH1, TOR1AIP2, SMYD2, YWHAQ, PRDM8, DDOST,
NAPEPLD, MYH10, CYP27A1, AKT2, SPTSSB, ELOC, RAE1, MAK, PDK3, COL8A1, GABARAPL1, UBXN7, CEP68, MRPL41, HSPA2, KIZ, PSIP1, UCP1, DDX46, ALDH4A1, MAK16, IDUA, TMEM176B, ATP6V1B2, POGLUT3,
MIF4GD, SCAMP3, DNAJC5, CRHBP, S100A3, PPP1CC, MYO3A, SCN3B, NDUFS2, AUNIP, ERCC5, KRTAP23-1, TMEM167B, TMBIM6, METTL14, VCP, ELL2, CENPE, GTF3C5, TUBAL3, SLC9A7, RBFOX2, MCM8, MAP1B, MORF4L2,
TUBD1, ARV1, FOXO4, PARVB, GPATCH1, COASY, SLC37A4, MUC1, FOXO1, MAP6D1, PEX13, PIN1, TTC21B, SEC24D, RAB6A, CALD1, SPRED2, NFYA, DCSTAMP, UBLCP1, RBBP7, GRHPR, ERGIC1, SPMIP6, TPM1,
MT-ATP6, ILK, SPEF1, TCHP, NFE2, CD46, DYNC1I2, PTGES, SIM2, TMEM192, AURKC, KCNN2, USPL1, CTCF, STXBP5, RIC3, MUS81, GAA, ZBTB14, CTR9, FBL, RHOQ, TUBG1, NAA60, MRPL19,
CPTP, GALNT7, NUDCD2, KDM3B, ELK4, KAT2B, ZNF768, HEPACAM2, PSMB8, KMT2E, GTPBP4, CYP26A1, SUPT7L, ANXA2, WNT3, RAD21L1, PSMD14, DCP2, H2AZ1, SLC25A4, NCAPH2, COL1A1, CNOT1, BAIAP2L1, GTF2A1L,
LAMP3, MYDGF, SETD2, ACTR3, GRAP2, CYP19A1, KRT27, SUCLG1, SEPHS1, UPF1, CEP72, MID2, SCD, UACA, ROGDI, FMOD, NSRP1, ATP6V1H, SNTB2, ADI1, KTN1, TATDN2, ANKRD13C, RBBP9, MANEAL,
POM121, HIPK2, NOP56, ATP10A, METTL17, PTHLH, CCDC15, TMLHE, PIK3C3, DR1, PYCARD, RPL3L, RSL1D1, P3H4, GC, OPTN, FERMT1, NSD3, KAT6B, MCM2, CPSF1, CCDC174, KRTAP5-5, POLE2, SCRN1,
YIPF3, FUT6, SLC25A25, UBAP1, TBC1D31, POC1A, APOBEC3F, ACO2, DOCK7, STAT4, ZC3H15, MTDH, YWHAH, MEFV, THAP2, ATXN1, IPO8, MAN1A1, DNAJC2, PRPF38B, WDPCP, SERP1, FHOD1, TRMT10C, RGPD8,
DHRS3, SLC30A5, POU4F1, RNF7, RPS4X, PSMD2, RTF1, FKBP11, SOAT1, AP1M2, SLC25A45, BAIAP2, CDC6, TNMD, NAGLU, PPM1A, SSR4, PSEN1, ANAPC13, SOX14, GTF3C2, HIPK3, N4BP3, VPS41, TBL1X,
PSMA7, HYOU1, CMPK2, HLA-DRA, OMD, PES1, BBS9, DUSP21, COX4I2, ING3, PHF1, CERS1, NUP58, CASK, LMF2, REXO1, BARD1, PTBP2, ALDOB, ZBTB20, KLHDC3, STT3A, ZFPM2, HOXC6, TAF7,
ACAT1, REV3L, CD79B, JAKMIP1, TBC1D7, TCEA2, GRK1, ATG16L1, SMCP, FADS1, COX19, XPA, STARD3, SHARPIN, APH1A, CCDC137, BTN3A3, COPS6, TMC2, ISG20, PCSK6, CHSY1, PRPF6, PRKCSH, TMEM165,
DPAGT1, PSMD1, SH3GL2, PAFAH1B2, FZD2, SOX4, ITPR3, PDHB, RORA, COPG2, PLK3, COL15A1, AP1G1, COX18, PGAP6, SLC25A12, ZNF263, NUDC, AKT1S1, CATSPERG, HSD17B2, TCTN2, CFAP45, UBB, SLC39A8,
TAF1A, LRRC8C, MRM2, SEPTIN7, ATP5F1A, TIMM8B, GCG, CIT, NASP, AFAP1L1, ZNF85, DBF4B, RDM1, CIAO2A, PDIA5, ESYT1, CEP295, REEP6, POLR2I, DDX23, ALKBH8, TWF2, HEXB, HNRNPD, DNPH1,
HEATR1, KRT71, SLC35D1, RAB39A, CCNB1IP1, TEKT3, SYCE1, SRPRA, UXS1, IQSEC1, MRTFA, SLC35A5, CHST8, RPH3A, PABPC1, JPH2, DPM3, NSMF, GPC6, PTDSS1, ZNF703, PHC1, LAMTOR4, ZBED4, CENPH,
SCAP, FECH, MT-ND4, MRPS31, ANAPC1, ATF5, LPCAT3, VPS4B, KRT85, KRT3, EMC8, GTF3C6, LRCH4, KRT8, TOMM70, SYNE3, POU4F3, ATRX, BRSK1, CLASP2, NDUFB6, PSME1, KRTAP9-3, PIP4P1, CARF,
PDGFD, PRPF40B, FIG4, ENO1, PSAP, HSPA6, URB2, HLA-DRB4, NFATC3, GALNT14, COL5A2, PLEKHA1, SELENOI, SNX3, KRTAP5-6, DIPK1A, CLIC4, TSEN2, WDR82
